Organism: Homo sapiens
Source: miEAA, NPInter mature

microRNAs (98):
hsa-miR-5688, hsa-miR-193b-3p, hsa-miR-892b, hsa-miR-301b-3p, hsa-miR-548t-5p, hsa-miR-422a, hsa-miR-143-3p, hsa-miR-335-3p, hsa-miR-548b-3p, hsa-miR-589-3p, hsa-miR-557, hsa-miR-548i, hsa-miR-149-3p, hsa-miR-96-5p, hsa-miR-499a-3p, hsa-miR-378a-3p, hsa-miR-670-5p, hsa-miR-548w, hsa-miR-4295, hsa-miR-182-3p, hsa-miR-532-3p, hsa-miR-548x-3p, hsa-miR-503-3p, hsa-miR-6766-3p, hsa-miR-4782-3p,
hsa-miR-543, hsa-miR-16-1-3p, hsa-miR-559, hsa-miR-548a-5p, hsa-miR-9-5p, hsa-miR-30e-3p, hsa-miR-665, hsa-miR-542-3p, hsa-miR-873-5p, hsa-miR-3148, hsa-miR-509-3p, hsa-miR-130b-3p, hsa-miR-142-3p, hsa-miR-30c-1-3p, hsa-miR-507, hsa-miR-490-3p, hsa-miR-548c-3p, hsa-miR-452-3p, hsa-miR-129-2-3p, hsa-miR-548j-5p, hsa-miR-378b, hsa-miR-219a-1-3p, hsa-miR-30d-3p, hsa-miR-103a-2-5p, hsa-miR-338-3p,
hsa-miR-194-5p, hsa-miR-382-5p, hsa-miR-374b-3p, hsa-miR-6504-5p, hsa-miR-370-3p, hsa-miR-195-3p, hsa-miR-21-3p, hsa-miR-6835-3p, hsa-miR-664a-3p, hsa-miR-340-5p, hsa-miR-424-5p, hsa-miR-454-3p, hsa-miR-30a-3p, hsa-miR-653-5p, hsa-miR-107, hsa-miR-3134, hsa-miR-19b-1-5p, hsa-miR-379-3p, hsa-miR-15b-5p, hsa-miR-130a-3p, hsa-miR-301a-3p, hsa-miR-3167, hsa-miR-1976, hsa-miR-204-3p, hsa-miR-3064-5p,
hsa-miR-19a-3p, hsa-miR-378c, hsa-miR-1271-3p, hsa-miR-3064-3p, hsa-miR-1914-3p, hsa-miR-548d-3p, hsa-miR-30b-3p, hsa-miR-489-3p, hsa-miR-495-3p, hsa-miR-211-3p, hsa-miR-5590-3p, hsa-miR-6504-3p, hsa-miR-509-3-5p, hsa-miR-141-3p, hsa-miR-152-3p, hsa-miR-1269a, hsa-miR-548h-5p, hsa-miR-548l, hsa-miR-497-3p, hsa-miR-493-3p, hsa-miR-3666, hsa-miR-3137, hsa-miR-892a

microRNA set: CLOCK
